Organism: Xenopus laevis
Source: Gene Ontology annotations
Aspect: molecular function
Evidence codes: IEA electronic annotation

Genes annotated directly (2):
- polq.L: enables, IEA
- tert.L (telomerase reverse transcriptase L homeolog): enables, IEA

GO term: RNA-directed DNA polymerase activity
Catalysis of the reaction: a 2'-deoxyribonucleoside 5'-triphosphate + DNA(n) = diphosphate + DNA(n+1); RNA-template-directed extension of the 3'-end of a DNA strand by one deoxynucleotide at a time.
Identifier: GO:0003964
Parent terms: is a DNA polymerase activity
Child terms with annotated genes: telomerase activity (1)
